Organism: Homo sapiens
Source: Enrichr library PFOCR Pathways 2023
Set type: genes read from a pathway figure of a published paper
Resource: https://pfocr.wikipathways.org/

Genes (20):
MOCS3 ABCB7 CIAO1 ISCA1 NFS1 MOCS2 FDX2 NUBP1 BOLA2 NUBP2 ISCA2 CIAPIN1 XDH FDX1 MMS19 BOLA1 SUOX ISCU MOCS1 IBA57

Set: PMC5817353 F1
Study: PMC5817353
